absent peritoneal vaginal process
Mus musculus, Mouse Genome Informatics, Mammalian Phenotype annotations of single-gene genotypes

absence of the peritoneal diverticulum in the embryonic lower anterior abdominal wall that traverses the inguinal canal

Identifier: MP:0009218
Synonyms: absent processus vaginalis peritonei; absent vaginal process of peritoneum; missing vaginal process of testis
Parent terms: is a abnormal peritoneal vaginal process morphology

Genes whose perturbation gives this phenotype (1):
- Hoxa10 (homeobox A10): Hoxa10<tm1Ipc>/Hoxa10<tm1Ipc> PMID:7667266
